PMC3680388 F5
Homo sapiens, Enrichr library PFOCR Pathways 2023

Study: PMC3680388
Set type: genes read from a pathway figure of a published paper
Resource: https://pfocr.wikipathways.org/

Genes (47):
ACTA2 AXIN2 COL4A1 DAB2 DVL3 ESR1 FZD2 FZD7 GSK3A GSK3B HTR2C IL22 IL22B JAK1 JAK2 LRP5 MAP2K7 MCM10 MMP2 MMP9 NCOA3 NKD1 NPC2 PDGFRA RRH
RUNX3 RUVBL1 SFRP1 SFRP2 SMAD2 SMAD3 SMAD4 STAT3 TCF4 TCF7L2 TET1 TGFB1 TGFB2 TGFB3 TIMP2 TYK2 UGT2B10 UGT2B34 UST WNT1 WNT3 WNT3A
